Organism: Homo sapiens
Source: Human Phenotype Ontology gene annotations

Genes with this phenotype in their diseases (14):
- COX15 (cytochrome c oxidase assembly factor COX15): cardioencephalomyopathy, fatal infantile, due to cytochrome c oxidase deficiency 2 (OMIM:615119, 1/1)
- SKIC2 (SKI2 subunit of superkiller complex): trichohepatoenteric syndrome 2 (OMIM:614602, 1/1); Trichohepatoenteric syndrome (ORPHA:84064, very rare)
- ADAM17 (ADAM metallopeptidase domain 17): inflammatory skin and bowel disease, neonatal, 1 (OMIM:614328, 2/2); Neonatal erythroderma-autoinflammation-inflammatory bowel disease syndrome (ORPHA:294023, frequent)
- CARD8 (caspase recruitment domain family member 8): inflammatory bowel disease 30 (OMIM:619079, 1/3)
- STK11 (serine/threonine kinase 11): Peutz-Jeghers syndrome (OMIM:175200, 1/1)
- ARPC1B (actin related protein 2/3 complex subunit 1B): platelet abnormalities with eosinophilia and immune-mediated inflammatory disease (OMIM:617718, 1/3)
- SKIC3 (SKI3 subunit of superkiller complex): Trichohepatoenteric syndrome (ORPHA:84064, very rare)
- TGFB1 (transforming growth factor beta 1): inflammatory bowel disease, immunodeficiency, and encephalopathy (OMIM:618213, 3/3)
- TTC7A (tetratricopeptide repeat domain 7A): gastrointestinal defects and immunodeficiency syndrome 1 (OMIM:243150, 1/1); Combined immunodeficiency-multiple intestinal atresia (ORPHA:436252, frequent)
- PI4KA (phosphatidylinositol 4-kinase alpha): Combined immunodeficiency-multiple intestinal atresia (ORPHA:436252, frequent)
- ATRX (ATRX chromatin remodeler): Neuroendocrine tumor of stomach (ORPHA:100075, occasional)
- IL37 (interleukin 37): inflammatory bowel disease (infantile ulcerative colitis) 31, autosomal recessive (OMIM:619398, 1/1)
- SI (sucrase-isomaltase): Congenital sucrase-isomaltase deficiency (ORPHA:35122, occasional)
- IFIH1 (interferon induced with helicase C domain 1): Aicardi-Goutieres syndrome 7 (OMIM:615846, 1/5)

Further genes annotated to more specific terms (35):
ITGA2, FAH, PTEN, GP1BA, PLVAP, GREM1, SHARPIN, APC, SMAD4, BMPR1A, OAS2, CYP7B1, KIF23, ITGA2B, ARPC5, CDKN2B, WAS, SPOUT1, TAOK1, CDKN1B, ITGB3, F5, MEN1, RBCK1, F8,
F9, IL10RA, GP1BB, CD109, SREBF1, ENG, AMACR, HPS1, RACGAP1, ACVRL1

Phenotype: Bloody diarrhea
Passage of many stools containing blood.
Identifier: HP:0025085
Synonyms: Bloody bowel movement
Parent terms: is a Diarrhea
Child terms with annotated genes: Melena (23); Hematochezia (21)
